positive regulation of netrin-activated signaling pathway (GO:1902843)
Drosophila melanogaster, FlyEnrichr library GO Biological Process GeneRIF Predicted zscore

Set type: genes predicted for the term from their co-expression with genes already linked to it

Genes (77):
- psq (pipsqueak)
- chn (charlatan)
- pk (prickle)
- rols (rolling pebbles)
- gukh (GUK-holder)
- Egfr (Epidermal growth factor receptor)
- exd (extradenticle)
- shg (shotgun)
- en (engrailed)
- heph (hephaestus)
- CtBP (C-terminal Binding Protein)
- Dlish (Dachs ligand with SH3s)
- Eph (Eph receptor tyrosine kinase)
- Toll-7 (Toll-7)
- Gli (Gliotactin)
- hh (hedgehog)
- numb (numb)
- mav (maverick)
- fz (frizzled)
- PlexB (Plexin B)
- 18w (18 wheeler)
- dlp (dally-like)
- ed (echinoid)
- Wnt5 (Wnt oncogene analog 5)
- sn (singed)
- Dll (Distal-less)
- crb (crumbs)
- grh (grainy head)
- sdk (sidekick)
- Sema2b (Semaphorin 2b)
- N (Notch)
- aPKC (atypical protein kinase C)
- ds (dachsous)
- Psi (P-element somatic inhibitor)
- salm (spalt major)
- emc (extra macrochaetae)
- CBP (sarcoplasmic calcium-binding protein)
- Sxl (Sex lethal)
- bowl (brother of odd with entrails limited)
- tkv (thickveins)
- Nrx-IV (Neurexin IV)
- noc (no ocelli)
- Fas3 (Fasciclin 3)
- ihog (interference hedgehog)
- Cirl (Calcium-independent receptor for alpha-latrotoxin)
- Dcp-1 (Death caspase-1)
- trn (tartan)
- hbs (hibris)
- B-H1 (BarH1)
- Utx (Utx histone demethylase)
- esn (espinas)
- ft (fat)
- wg (wingless)
- Ephrin (ephrin)
- Cip4 (Cdc42-interacting protein 4)
- uif (uninflatable)
- Nrg (Neuroglian)
- ogre (optic ganglion reduced)
- ck (crinkled)
- Tollo (tollo)
- nkd (naked cuticle)
- ec (echinus)
- EcR (Ecdysone receptor)
- Delta (delta)
- wnd (wallenda)
- ci (cubitus interruptus)
- drl (derailed)
- fz2 (frizzled 2)
- vari (varicose)
- mirr (mirror)
- Inx3 (Innexin 3)
- Inx2 (Innexin 2)
- fj (four-jointed)
- AGO1 (Argonaute-1)
- sinu (sinuous)
- grn (grain)
- jing (jing)
